Transcription factor: DEAF1 (DEAF1 transcription factor)
Species: Homo sapiens
Database: ChEA3 tissue library, adipose
Content: genes co-expressed with the factor in samples of this tissue

Co-expressed genes (300):
VPS37D, DDX49, ARMC6, JMJD4, GCAT, HYAL3, STK32C, TLCD1, PYCR3, EIPR1, RNF40, ABHD8, DNAJA3, ZNF837, POLD2, ANKRD13B, ECSIT, ST6GALNAC4, HPS6, TSEN34, TMED1, ATP5MF-PTCD1, RPUSD1, TWF2, UFSP1,
TTLL12, TIMM13, NECAB3, SCAP, AP2A1, B3GALT6, RAC3, PPP1R3F, SNPH, MON1A, VAX2, C1orf53, MAPK12, SNAP47, TARBP2, ECE2, NCLN, TRAF7, FRMD8, APEH, CIAO3, TMEM161A, ESRRA, APRT, SARS2,
PUSL1, MRM3, ASL, ATAD3A, CDK5, PARS2, LRRC41, TMEM223, TIMM44, RPS2P32, CCDC85B, TIGD5, DDX28, DPP3, CCDC167, RRP9, LRRC45, LONP1, PCYT2, SPHK2, COPE, MTFP1, TBL3, HACL2, DOLPP1,
DOLK, FARSA, FAM53A, COMMD5, GAMT, YIF1B, EXOSC4, SLC2A6, PPP2R1A, ANKRD24, DIABLO, MRPL37, GJD3, SHBG, SLC66A1, RPUSD2, OGFR, WDR25, MRPS12, DUS3L, LARS2, CLTCL1, VPS18, TPGS1, UQCRC1,
ZNF771, RP11-573D15.1, MRPS16, VPS25, THOP1, ENDOG, PIERCE1, PPAN, ZNF672, COA4, PACSIN3, PGAP6, FASTKD4, KCNK7, RPP25L, TMEM53, ISOC2, ALDOA, FBXW9, SIL1, ALG12, EVI5L, XXYLT1, ZNHIT2, DVL2,
ZNF74, POMGNT1, ZBTB42, TP53RK, ANKRD9, TMEM177, AP1S1, ACY1, ACOT8, NR2F6, RTL9, RHBDD3, FNDC11, ADRM1, XPNPEP1, HSPBP1, B9D1, TIMM22, RUVBL2, TMEM38A, HACD1, SLC25A1, SBF1, C1QBP, SMPD2,
FAAP100, CCT3, TRAP1, C8orf82, TEX264, PSMG3, ZNF282, SLC25A22, SCO2, YIF1A, BLOC1S4, CCDC71, ZNF446, LSM4, TBCC, RAB40C, CLPB, ABCF2, ADISSP, IZUMO4, CASTOR1, RSPH9, AARS2, ZNF787, KEAP1,
UBTD1, MVK, BCAT2, FIBP, TAS1R3, ST3GAL4, NUDT16L1, MUL1, ENTR1, ABHD14A, EIF4A1P4, POMGNT2, CBX8, AP5S1, SPINDOC, SCYL1, YARS2, MLST8, PDF, GNB1L, BOP1, SLC38A12, FLYWCH2, DNAJC5, PANK4,
RPP40, ADCK5, HROB, SLC61A1, CITED1, TALDO1, WDR83, BSG, BORCS6, UQCC4, TMEM101, TP53I3, PSMC4, PLCD1, SUGCT, SLX9, AC129492.1, PSMD3, DHX30, TXNRD2, MRPL4, AQP11, PINX1, MRM1, RPS19,
ZMYND19, SELENOO, SIGMAR1, SNTA1, TSSC4, RP5-994D16.12, ZNRD2, ATPAF2, SLC27A4, C1orf50, NSDHL, DDX54, TST, AIMP2, B3GAT3, TMEM115, COX10, RP11-234B24.6, GMPPA, FANCE, NRL, MPV17L2, HOXB6, AEN, IL17RC,
SAC3D1, DDX31, ABHD16B, CDKN2A, MRPL17, TMEM129, PITPNM1, NAIF1, CIAPIN1, TUFM, TBL2, CCDC22, GALK1, ALG1, SESN2, PIAS4, FBXO46, MCRIP2, METRN, RHBDL1, DGCR6L, ATP6V0D1, POP7, ITPA, TAF6L,
EBP, USP5, TTI1, PPP2R5D, SLC25A11, CENPBD2P, MAP6D1, MRPL28, MPG, RNF215, FPGS, MBD3, PAOX, ZMAT5, APOC1P1, UQCRFS1P1, POLRMT, SNRPN, EXOSC5, MARS2, TOMM5, AHCY, YRDC, RRP36, NLE1
